Compound: PD241646
Species: Homo sapiens
Database: Probes & Drugs

Targets (4):
- KDM4E (lysine demethylase 4E): biochemical pActivity 4.4
- NPC1 (NPC intracellular cholesterol transporter 1): biochemical pActivity 5.55
- RAB9A (RAB9A, member RAS oncogene family): biochemical pActivity 5.7
- SMN1 (survival of motor neuron 1, telomeric): biochemical pActivity 4.9
